# chromosome organization involved in meiotic cell cycle

Organism: Homo sapiens
Source: Gene Ontology annotations
Aspect: biological process
Evidence codes: IBA biological aspect of ancestor; IEA electronic annotation; ISS sequence or structural similarity

A process of chromosome organization that is involved in a meiotic cell cycle.

Genes annotated directly (4):
- RAD50 (RAD50 double strand break repair protein): involved in, IBA
- DMC1 (DNA meiotic recombinase 1): involved in, IBA
- MEIOC (meiosis specific with coiled-coil domain): involved in, ISS; IEA
- RAD51 (RAD51 recombinase): involved in, IBA

Further genes annotated to more specific terms (46):
- ANKRD31 (ankyrin repeat domain 31)
- BAG6 (BAG cochaperone 6)
- C14orf39 (chromosome 14 open reading frame 39)
- C1orf146 (chromosome 1 open reading frame 146)
- CCNB1IP1 (cyclin B1 interacting protein 1)
- FANCD2 (FA complementation group D2)
- FBXO47 (F-box protein 47)
- HORMAD1 (HORMA domain containing 1)
- HORMAD2 (HORMA domain containing 2)
- IHO1 (interactor of HORMAD1 1)
- KASH5 (KASH domain containing 5)
- M1AP (meiosis 1 associated protein)
- MAJIN (membrane anchored junction protein)
- MEI4 (meiotic double-stranded break formation protein 4)
- MEIOB (meiosis specific with OB-fold)
- MND1 (meiotic nuclear divisions 1)
- MSH5 (mutS homolog 5)
- NCAPD2 (non-SMC condensin I complex subunit D2)
- NCAPD3 (non-SMC condensin II complex subunit D3)
- NCAPH2 (non-SMC condensin II complex subunit H2)
- P3H4 (prolyl 3-hydroxylase family member 4 (inactive))
- PRDM9 (PR/SET domain 9)
- PSMC3IP (PSMC3 interacting protein)
- RNF212 (ring finger protein 212)
- RNF212B (ring finger protein 212B)
- SHOC1 (shortage in chiasmata 1)
- SIRT7 (sirtuin 7)
- SKP1 (S-phase kinase associated protein 1)
- SPATA22 (spermatogenesis associated 22)
- SPIDR (scaffold protein involved in DNA repair)
- STAG3 (STAG3 cohesin complex component)
- SUN1 (Sad1 and UNC84 domain containing 1)
- SYCE1 (synaptonemal complex central element protein 1)
- SYCE1L (synaptonemal complex central element protein 1 like)
- SYCE2 (synaptonemal complex central element protein 2)
- SYCE3 (synaptonemal complex central element protein 3)
- SYCP1 (synaptonemal complex protein 1)
- SYCP2 (synaptonemal complex protein 2)
- SYCP3 (synaptonemal complex protein 3)
- TERB1 (telomere repeat binding bouquet formation protein 1)
- TERB2 (telomere repeat binding bouquet formation protein 2)
- TEX11 (testis expressed 11)
- TEX12 (testis expressed 12)
- TEX15 (testis expressed 15, meiosis and synapsis associated)
- TRIP13 (thyroid hormone receptor interactor 13)
- ZCWPW1 (zinc finger CW-type and PWWP domain containing 1)

Identifier: GO:0070192
Synonyms: chromosome organisation involved in meiosis; meiotic chromosome organization
Parent terms: is a chromosome organization; is a meiotic cell cycle process
Child terms with annotated genes: homologous chromosome pairing at meiosis (44); synaptonemal complex assembly (19); meiotic chromosome condensation (3); meiotic telomere clustering (5)
